Organism: Homo sapiens
Source: Harmonizome dataset CTD Gene-Disease Associations
Set type: disease
Association: gene-disease associations by manual literature curation
Measurement: association by literature curation

Genes (771):
F7, PLAT, SLC23A1, PLAU, RELA, TNF, IL6, JUN, CASP3, PARP1, AKT1, TP53, FOS, MAPK3, MAPK1, CDKN1A, BAX, NFKBIA, BDNF, NFKB1, CYP2C9, BCL2, CYP3A4, VEGFA, SOD2,
EGFR, CDKN1B, PPARG, CAT, CREB1, CFLAR, BCL2L1, GAP43, IL1B, CXCL8, GRIA2, CCND1, ABCB1, NRP1, IFNG, PRKCI, RB1, HMOX1, TGFB1, CYP2D6, RGS4, PRKCB, SOD1, STAT5B, ARL6IP5,
ICAM1, SAT1, GSK3B, CCND3, CYP2E1, UCHL1, TUBA4A, BIRC5, ALDH1A1, DUSP1, F3, CCND2, CKB, CTSB, HSPA1A, HSPB1, CAPZB, MAPK8, COL1A1, IGF1R, BID, LYN, ARHGDIA, NCALD, F2,
CDK2, MYC, EGR1, TJP1, FAS, GNB2, SPARC, PFN1, PPP3CA, LDLR, HAND2, NGF, GRINA, THBS1, NFE2L2, MAP2, JUNB, CTNNB1, TCF7L2, XRCC1, PRPF18, BCL2L11, APOE, ST13, PTGS2,
NOS3, MMP9, FGF2, ALB, CASP8, CEBPB, EDNRB, NPY, XIAP, GADD45A, CYP1A2, BAK1, MAOA, NOS2, SNCA, AIF1L, VKORC1, HSPA5, CDH1, E2F1, ACTB, CCNE1, CAV1, SCARB1, PTGS1,
TRAF2, CD44, CCNA2, CYP2B6, ACIN1, CITED2, SLC10A1, AIFM1, COL1A2, IL10, STAT3, GSTP1, NAA15, GFAP, CSNK2A1, NR1I2, F2R, STAT6, DLST, PURA, EDN1, TNNI3, NR2F2, REV1, IGFBP3,
CYP2C8, DHFR, SLC2A2, SEPHS1, ABCC1, POMC, YWHAE, DDIT3, SRC, GSTT1, FSHB, MAP2K1, VCL, CALR, PRDM2, PLPP2, TGIF1, HSPA8, RGS2, RPSA, ZBTB18, PRKCE, PKM, MMP2, IL4,
PARD3, ADCY6, TIMP1, H2AX, BAD, PTK2, NQO1, CYP2C19, GATA4, CYBA, CLTB, TGFA, TKT, PAK2, DUSP6, GSR, KCTD12, TANK, ABCC6, PDIA4, TFRC, HOXB4, MCL1, CYP3A5, CCL2,
NME1, PRKCZ, SLC19A1, PLA2G12A, SON, IRS1, FYN, HAND1, AKT2, TAT, ODC1, COL3A1, LMO7, CBS, EFNB1, FOSL2, TGFB2, VAT1, ABCG2, EZR, GDNF, GOLGA8A, HDAC3, TAC1, TNFSF10,
CALM1, PER2, EEF1A1, EIF3A, BIN1, AK3, TGFBR3, LHB, SWAP70, CXCL10, MARCKS, CDC42, GSTM1, E2F3, DSC2, CX3CL1, ERBB2, CYP51A1, ENO2, YIF1A, PCNA, MAPT, TPI1, STOM, HIF1A,
BCAR3, PHB1, PI4KB, MAP4K5, PUM1, UNG, PMAIP1, DRD2, IGFBP2, TIMP2, RAD23B, MMP3, TAGLN3, RAB2A, RND2, S100A4, IL2, HDAC1, NTRK2, ESR1, GSN, KLF4, ADORA2A, HSP90AA1, IRF9,
GFRA1, ERCC1, ALDH2, ALDOA, ATF2, PRKCD, PDGFRA, CASP1, E2F2, RPS6KA1, UGT1A1, EYA2, MTPN, HLA-G, CHDH, IGF1, PA2G4, ACKR3, PBX3, RO60, HSP90AB1, CEBPA, NR4A1, PSMA1, TOB1,
NR2F1, GPX1, MBP, PSMB3, FBLN1, GNG4, HSPD1, TAGLN, TK1, CCNE2, SNAI2, PDIA3, FOXA2, EFNB3, GAB2, NETO2, SMOX, PRKCA, FOXO3, S100P, TMSB10, POSTN, ADD3, GNS, DDX39B,
METRN, MAGED1, IGFBP5, ITGA2, BCO1, PJA2, CREBBP, CES2, SELP, TFPI, SERPINE2, GRIA3, NUCLEOLIN, CCN2, PIK3R1, CYP2C18, MYL6, EHD2, BMP2K, SLC48A1, PLLP, PDGFRB, HBEGF, S100A11, PON1,
PTEN, IL18, ATOX1, ADCY2, TBL1X, G6PD, MCM10, NFIB, ABCC3, GRIN1, PLA2G4A, CASP6, STAT1, MED13L, MR1, PIK3R2, CUL4A, RAD51, XDH, AMBRA1, DUT, BLVRB, ALCAM, APAF1, MET,
FASLG, FAIM, RBM5, EPHX2, BBC3, KRT18, ZEB1, SYP, RAC1, CTNND2, BNIP2, SEC63, GPM6B, CRIM1, GRIK2, MCM7, PER1, GLS, CIAO1, USP9X, KIF3A, TENT5C, COLGALT2, VCAM1, MAP2K2,
TYMP, ATRX, CRH, COL18A1, EIF5, CSNK1E, TUBB4B, ENAH, RRM2, F10, RRM1, TCF4, MYO5B, SEC31A, ARPP19, CDK4, EFHD2, RSRC2, CAMK2G, TH, LINGO2, EPYC, UGT3A1, TUBB3, CYCS,
LPL, EFNA1, PPP1R15A, ADAM19, GAS2, CTBP2, GAL, PPIC, ENTPD1, UGCG, ARL4C, GPX3, INSIG1, HSPA1B, POR, LMNB1, ME1, DRD1, IFI6, CRABP1, PECAM1, EIF4EBP1, ARC, BNIP3L, GCLC,
ADAMTS1, BDKRB2, GLRB, ACTA2, MBNL1, ST3GAL6, PLP1, CRYM, MYOF, CNR1, TUBA1A, SGK1, SLC22A7, DNMT3B, IKBKB, RABGGTB, MMP13, COX6C, MYO6, CSTF3, ARHGEF3, PGM3, CYP39A1, FNDC3B, EGF,
CXCR4, PLPP3, GAS6, CDC25A, CALB2, PPP1R1B, ARID5B, ITGA1, RRBP1, PIGH, SOCS7, TRIB3, LDHB, GCLM, HMGCS1, P4HA2, ACTR3, TFDP2, TXNRD1, ATF4, RBP1, ID2, RPA1, RRAS, BSCL2,
CLIP1, NFYB, PMP22, SH3GL1, PDYN, FN1, CYC1, DPYSL3, ATF3, DAPK3, LAMP1, PTPRO, SLC7A5, DCN, MAPK14, JAK1, CASP9, UCP2, PPP1CA, SERTAD1, OLFM1, CTSD, AKR1C3, CTNNBIP1, SLC4A8,
TMEM184B, FBXW2, NEUROG1, HOXA7, CDKN2B, CDX4, CLIC1, CAVIN3, PRKCH, DLC1, FGG, SLC11A2, TUBA1B, CRK, ANXA3, CXCL12, TNFRSF10B, HNRNPDL, HDAC5, GARS1, CA12, BAZ1A, ASL, SDS, HSF1,
CYP27A1, CYP1A1, TAF6, U2SURP, ALG3, HLA-F, NEFL, DSP, RPA2, COL9A1, PPIB, OPRK1, GSK3A, EIF3B, YWHAH, POU2F1, PDE4B, TSHB, GAD1, CREM, HES1, SLC1A2, TUBA3C, CALM2, ZNF148,
DCT, ARHGDIB, VPS4A, AVEN, PPIG, AP2S1, TYMS, FOXO1, CRYBG2, G0S2, PLIN2, ATOH8, CDC6, CDK5, PIK3R3, OCLN, MGP, ACHE, B2M, GLDC, NOX4, ITPR1, LSS, RBPMS, EMP3,
MT2A, LAMB1, FBXL3, MEGF10, MAST4, DHCR7, ABHD15, DPYSL2, RGS3, SPON1, WFDC2, EIF4G1, ILK, PDPK1, KPNB1, COL12A1, COMT, LMNA, AURKA, SLC40A1, CXCL2, PTN, CEP55, DCXR, CALM3,
F8, ENTPD5, ISYNA1, FOXQ1, ZBTB20, HSPE1, PKNOX2, KLHL9, EMC9, PGK1, SMC5, CDKN1C, CRYZ, CCT2, ENPP1, PRKACA, CALCA, EPOR, GSTM2, ADORA3, DST, PDLIM7, EIF4A1, CYB5A, GRIN2B,
BGLAP, ROCK2, GABBR2, NRG1, PSMB2, MYLIP, SLC4A4, TUBB2B, ATP8B1, PNRC1, CASP4, FER, SLC16A1, FXR2, MAN1A1, NCBP1, RRAGA, LCMT2, GLOD4, LARP4B, IER5, SAP30, DHPS, NTM, RRP15,
CNPY2, GRM1, ZBTB16, IFITM1, OLFML3, FOSB, GNAQ, GNAS, MKI67, MDK, RGS5, CTSH, GAD2, SOX17, TFAP4, ELF2, FDFT1, ATP6AP1, MAP1B, AIMP2, SIN3A, MDFIC, CA3, CREB3, ADAT2,
ADORA1, EGR2, PRDX2, RBBP4, CYP11A1, GAPDH, SULT1A1, GADD45G, TOP2A, GDF15, GNB1, PAICS, GUCY1B1, SRM, NXPH3, MIF, SEMA3E, REEP1, TMEM63A, FMN2, CLIC4, SHH, WARS1, ACTG2, POLA1,
COL5A2, IGF2R, PPARD, JUND, GJA1, GRM5, PAM, PEBP1, UBE2I, ZFPM2, UBL3, MLF2, VEZF1, GPSM1, RTN4RL1, COL2A1, SCG3, CCNB1, VRK2, ANGPT1, CAMK2B, EFNB2, PDGFB, HRAS, ABCC2,
PSAP, GEM, SERPINF1, SSR4, ADAM17, BNIP3, AMFR, ATP6V0D1, ZC3H13, TULP3, GNB4, GPR88, RAB3C, BLMH, ZNF207, GMPPA, SMYD2, CENPQ, LDHA, CD40, TEK

Set: Intracranial Hemorrhages
Link: http://ctdbase.org/detail.go?type=disease&acc=MESH:D020300
